CBF1 (AT4G25490) (part 1 of 2)
Arabidopsis thaliana, AGRIS AtRegNet

DAP-seq targets, PMID 27203113 (5361):
3xHMG-box2, 4CL1, 4CL2, 4CL3, 4CL8, 5PTASE13, 5PTase14, A/N-InvC, A/N-InvD, AAE15, AAE3, AAE5, AAE7, AAO2, AAO3, AAP1, AAP5, AAP8, AAPT1, ABC1, ABCA2, ABCA5, ABCA7, ABCA8, ABCB1,
ABCB13, ABCB16, ABCB17, ABCB7, ABCB9, ABCC13, ABCC2, ABCC5, ABCD2, ABCF1, ABCG11, ABCG12, ABCG15, ABCG18, ABCG23, ABCG31, ABCG32, ABCG33, ABCG34, ABCG39, ABCG42, ABCG5, ABCI19, ABCI21, ABF1,
ABI1, ABI2, ABI3, ABO5, ABR1, ACA10, ACA4, ACA8, ACAT2, ACBP4, ACBP5, ACHT3, ACLA-1, ACO2, ACOS5, ACS10, ACS3, ACS4, ACS5, ACS6, ACS8, ACT1, ACT8, ADF5, ADK1,
ADPG1, ADS1, ADS2, ADT6, AFH1, AFP1, AFP2, AG, AGC2-1, AGD1, AGD6, AGF1, AGF2, AGL103, AGL15, AGL20, AGL23, AGL24, AGL42, AGL77, AGL79, AGL8, AGL98, AGL99, AGO2,
AGO3, AGP10, AGP12, AGP15, AGP18, AGP19, AGP26, AGP31, AGP6, AGP7, AHL20, AIF1, AILP1, AIRP1, AIRP2, AK-LYS1, AKR4C10, AKRP, ALA2, ALATS, ALB1, ALB4, ALC, ALDH2B4, ALE1,
ALMT9, ALPHA DOX2, alpha-ADR, ALY1, AME3, AMK2, AMR1, AMSH1, AMSH3, AMT1;2, AMT1;3, AMY3, AN, ANAC087, ANK1, ANL2, ANNAT1, ANTR2, ANX2, AOP3, AOX2, AP2, AP4.3A, APC1, APC6,
APE1, APEM9, APG1, APG2, APG8A, APK4, APL, APO3, APPB1, APRL4, APRR2, APRR4, APS2, APS3, APS4, APT3, APY1, ARA-2, ARA12, ARA4, ARAD1, ARC5, ARC6, ARCK1, ARF1,
ARF16, ARF17, ARI6, ARI8, ARIA, ARO1, ARP6, ARPN, ARR11, ARR3, ARR4, ArRABA1h, ARSK1, AS2, ASA2, ASF1B, ASL9, ASML2, ASPG1, ASPGA1, ASPGB1, AST91, ASY2, AT-HF, AT1G01180,
AT1G01210, AT1G01225, AT1G01300, AT1G01453, AT1G01471, AT1G01540, AT1G01570, AT1G01630, AT1G01800, AT1G01840, AT1G01930, AT1G01980, AT1G02020, AT1G02070, AT1G02190, AT1G02330, AT1G02360, AT1G02370, AT1G02391, AT1G02405, AT1G02470, AT1G02660, AT1G02810, AT1G02870, AT1G02890,
AT1G03022, AT1G03220, AT1G03270, AT1G03390, AT1G03620, AT1G03700, AT1G03720, AT1G03740, AT1G03830, AT1G04150, AT1G04171, AT1G04360, AT1G04425, AT1G04430, AT1G04445, AT1G04470, AT1G04480, AT1G04560, AT1G04660, AT1G04680, AT1G04684, AT1G04800, AT1G04910, AT1G04930, AT1G05030,
AT1G05135, AT1G05140, AT1G05170, AT1G05310, AT1G05380, AT1G05562, AT1G05577, AT1G05740, AT1G05790, AT1G05920, AT1G06000, AT1G06240, AT1G06265, AT1G06340, AT1G06720, AT1G06750, AT1G06760, AT1G06980, AT1G07190, AT1G07200, AT1G07220, AT1G07270, AT1G07280, AT1G07615, AT1G07840,
AT1G07870, AT1G07901, AT1G08050, AT1G08165, AT1G08180, AT1G08210, AT1G08315, AT1G08530, AT1G08760, AT1G08800, AT1G08845, AT1G08890, AT1G08900, AT1G08910, AT1G08940, AT1G09320, AT1G09470, AT1G09483, AT1G09490, AT1G09590, AT1G09800, AT1G09880, AT1G10040, AT1G10090, AT1G10140,
AT1G10280, AT1G10350, AT1G10410, AT1G10490, AT1G10580, AT1G10585, AT1G10640, AT1G10650, AT1G10690, AT1G10747, AT1G10770, AT1G10865, AT1G10880, AT1G10990, AT1G11090, AT1G11100, AT1G11125, AT1G11210, AT1G11265, AT1G11360, AT1G11380, AT1G11390, AT1G11550, AT1G11590, AT1G11655,
AT1G11740, AT1G11770, AT1G11850, AT1G11930, AT1G11940, AT1G12064, AT1G12180, AT1G12250, AT1G12380, AT1G12440, AT1G12470, AT1G12990, AT1G13350, AT1G13370, AT1G13605, AT1G13640, AT1G13820, AT1G13930, AT1G13970, AT1G14090, AT1G14180, AT1G14450, AT1G14518, AT1G14580, AT1G14590,
AT1G14650, AT1G14670, AT1G14680, AT1G14688, AT1G14780, AT1G14890, AT1G14940, AT1G14990, AT1G15030, AT1G15190, AT1G15450, AT1G15590, AT1G15825, AT1G16022, AT1G16220, AT1G16225, AT1G16445, AT1G16510, AT1G16650, AT1G16680, AT1G16705, AT1G16770, AT1G16790, AT1G16810, AT1G16850,
AT1G16905, AT1G16950, AT1G17030, AT1G17230, AT1G17270, AT1G17340, AT1G17345, AT1G17430, AT1G17500, AT1G17620, AT1G17680, AT1G17744, AT1G17910, AT1G17970, AT1G18265, AT1G18290, AT1G18360, AT1G18382, AT1G18440, AT1G18460, AT1G18486, AT1G18610, AT1G18680, AT1G18810, AT1G18900,
AT1G18990, AT1G19000, AT1G19025, AT1G19060, AT1G19110, AT1G19140, AT1G19230, AT1G19290, AT1G19410, AT1G19470, AT1G19500, AT1G19530, AT1G19650, AT1G19835, AT1G19900, AT1G19960, AT1G20030, AT1G20070, AT1G20132, AT1G20280, AT1G20480, AT1G20490, AT1G20500, AT1G20530, AT1G20730,
AT1G20740, AT1G20795, AT1G20970, AT1G20990, AT1G21010, AT1G21326, AT1G21470, AT1G21475, AT1G21520, AT1G21530, AT1G21540, AT1G21580, AT1G21590, AT1G21680, AT1G21790, AT1G22030, AT1G22065, AT1G22110, AT1G22290, AT1G22350, AT1G22410, AT1G22480, AT1G22600, AT1G22610, AT1G22720,
AT1G22730, AT1G22830, AT1G22850, AT1G22910, AT1G22980, AT1G23030, AT1G23074, AT1G23205, AT1G23270, AT1G23300, AT1G23500, AT1G23610, AT1G24068, AT1G24210, AT1G24256, AT1G24290, AT1G24600, AT1G24610, AT1G24620, AT1G25320, AT1G25370, AT1G25400, AT1G25472, AT1G25510, AT1G25530,
AT1G25570, AT1G25682, AT1G26100, AT1G26200, AT1G26270, AT1G26650, AT1G26720, AT1G26771, AT1G26850, AT1G26860, AT1G26921, AT1G26940, AT1G27020, AT1G27090, AT1G27200, AT1G27210, AT1G27640, AT1G27700, AT1G27890, AT1G27990, AT1G28070, AT1G28305, AT1G28390, AT1G28447, AT1G28500,
AT1G28540, AT1G28570, AT1G28580, AT1G28610, AT1G28620, AT1G28660, AT1G29041, AT1G29100, AT1G29140, AT1G29160, AT1G29195, AT1G29270, AT1G29290, AT1G29465, AT1G29470, AT1G29520, AT1G29530, AT1G29660, AT1G29670, AT1G29720, AT1G29760, AT1G29790, AT1G29980, AT1G30130, AT1G30150,
AT1G30180, AT1G30200, AT1G30340, AT1G30350, AT1G30590, AT1G30700, AT1G30720, AT1G30730, AT1G30740, AT1G30800, AT1G30845, AT1G30870, AT1G30920, AT1G30925, AT1G30960, AT1G31080, AT1G31090, AT1G31150, AT1G31175, AT1G31220, AT1G31240, AT1G31300, AT1G31310, AT1G31450, AT1G31550,
AT1G31720, AT1G31790, AT1G31850, AT1G31990, AT1G32172, AT1G32190, AT1G32290, AT1G32600, AT1G32630, AT1G32650, AT1G32740, AT1G32860, AT1G32928, AT1G32975, AT1G33020, AT1G33230, AT1G33265, AT1G33440, AT1G33510, AT1G33530, AT1G33600, AT1G33670, AT1G33785, AT1G33811, AT1G33840,
AT1G33900, AT1G34040, AT1G34044, AT1G34200, AT1G34220, AT1G34250, AT1G34545, AT1G34575, AT1G34580, AT1G35200, AT1G35430, AT1G35465, AT1G35513, AT1G35535, AT1G35570, AT1G35700, AT1G35780, AT1G35920, AT1G36030, AT1G36060, AT1G36095, AT1G36105, AT1G36150, AT1G36210, AT1G36280,
AT1G36395, AT1G36420, AT1G36690, AT1G37036, AT1G38065, AT1G40230, AT1G42480, AT1G42690, AT1G42740, AT1G42745, AT1G42980, AT1G43010, AT1G43245, AT1G43667, AT1G43810, AT1G44191, AT1G44224, AT1G44542, AT1G44760, AT1G44770, AT1G44790, AT1G44810, AT1G44820, AT1G44970, AT1G45010,
AT1G45160, AT1G45163, AT1G45170, AT1G45230, AT1G45234, AT1G45688, AT1G45760, AT1G46192, AT1G47280, AT1G47440, AT1G47450, AT1G47470, AT1G47520, AT1G47530, AT1G47565, AT1G47660, AT1G47900, AT1G48090, AT1G48100, AT1G48120, AT1G48150, AT1G48570, AT1G48590, AT1G48610, AT1G48890,
AT1G49032, AT1G49200, AT1G49230, AT1G49280, AT1G49330, AT1G49360, AT1G49390, AT1G49475, AT1G49490, AT1G49580, AT1G49650, AT1G50040, AT1G50270, AT1G50290, AT1G50450, AT1G50603, AT1G50660, AT1G50690, AT1G50780, AT1G50880, AT1G50920, AT1G50954, AT1G51090, AT1G51172, AT1G51175,
AT1G51270, AT1G51350, AT1G51370, AT1G51380, AT1G51410, AT1G51440, AT1G51540, AT1G51610, AT1G51840, AT1G51870, AT1G51980, AT1G52100, AT1G52140, AT1G52270, AT1G52510, AT1G52710, AT1G52855, AT1G52905, AT1G53060, AT1G53163, AT1G53200, AT1G53340, AT1G53400, AT1G53540, AT1G53633,
AT1G53640, AT1G53950, AT1G54095, AT1G54200, AT1G54290, AT1G54420, AT1G54500, AT1G54520, AT1G54680, AT1G54740, AT1G54860, AT1G54920, AT1G55152, AT1G55221, AT1G55230, AT1G55240, AT1G55260, AT1G55365, AT1G55440, AT1G55450, AT1G55590, AT1G55604, AT1G55680, AT1G55690, AT1G55760,
AT1G55770, AT1G55915, AT1G55964, AT1G56020, AT1G56270, AT1G56470, AT1G56490, AT1G56540, AT1G56555, AT1G56670, AT1G57610, AT1G57650, AT1G57810, AT1G58037, AT1G58040, AT1G58170, AT1G58235, AT1G58420, AT1G58590, AT1G58643, AT1G59535, AT1G59660, AT1G59740, AT1G59880, AT1G59970,
AT1G60020, AT1G60150, AT1G60230, AT1G60380, AT1G60505, AT1G60525, AT1G60580, AT1G60750, AT1G60770, AT1G60910, AT1G61080, AT1G61255, AT1G61590, AT1G61620, AT1G61660, AT1G61740, AT1G61750, AT1G61760, AT1G61770, AT1G61780, AT1G61850, AT1G61900, AT1G61930, AT1G62050, AT1G62085,
AT1G62240, AT1G62310, AT1G62480, AT1G62520, AT1G62730, AT1G62770, AT1G62863, AT1G62870, AT1G62880, AT1G62970, AT1G62975, AT1G63040, AT1G63230, AT1G63310, AT1G63420, AT1G63570, AT1G63720, AT1G63810, AT1G63830, AT1G63840, AT1G64035, AT1G64140, AT1G64142, AT1G64150, AT1G64290,
AT1G64380, AT1G64385, AT1G64405, AT1G64490, AT1G64500, AT1G64530, AT1G64650, AT1G64760, AT1G64820, AT1G64890, AT1G65020, AT1G65070, AT1G65130, AT1G65385, AT1G65710, AT1G65820, AT1G66130, AT1G66190, AT1G66210, AT1G66220, AT1G66235, AT1G66245, AT1G66360, AT1G66460, AT1G66500,
AT1G66553, AT1G66870, AT1G67020, AT1G67300, AT1G67310, AT1G67365, AT1G67420, AT1G67570, AT1G67620, AT1G67860, AT1G67920, AT1G67950, AT1G68040, AT1G68140, AT1G68220, AT1G68270, AT1G68390, AT1G68400, AT1G68470, AT1G68500, AT1G68552, AT1G68568, AT1G68570, AT1G68580, AT1G68585,
AT1G68600, AT1G68907, AT1G68935, AT1G68940, AT1G69030, AT1G69080, AT1G69090, AT1G69130, AT1G69140, AT1G69150, AT1G69160, AT1G69252, AT1G69450, AT1G69480, AT1G69550, AT1G69580, AT1G69680, AT1G69860, AT1G69950, AT1G70150, AT1G70250, AT1G70390, AT1G70400, AT1G70420, AT1G70640,
AT1G70944, AT1G70970, AT1G71020, AT1G71360, AT1G71410, AT1G71480, AT1G71490, AT1G71690, AT1G71691, AT1G71730, AT1G71828, AT1G71850, AT1G71866, AT1G71870, AT1G71950, AT1G71980, AT1G72070, AT1G72100, AT1G72120, AT1G72140, AT1G72160, AT1G72210, AT1G72240, AT1G72416, AT1G72430,
AT1G72500, AT1G72530, AT1G72700, AT1G72760, AT1G72820, AT1G73180, AT1G73200, AT1G73210, AT1G73240, AT1G73350, AT1G73430, AT1G73480, AT1G73530, AT1G73610, AT1G73810, AT1G73850, AT1G73860, AT1G73875, AT1G73920, AT1G73930, AT1G73940, AT1G74010, AT1G74330, AT1G74410, AT1G74640,
AT1G74680, AT1G74730, AT1G74940, AT1G75000, AT1G75050, AT1G75200, AT1G75360, AT1G75370, AT1G75590, AT1G75670, AT1G75760, AT1G75770, AT1G75800, AT1G75810, AT1G75860, AT1G75880, AT1G76020, AT1G76185, AT1G76270, AT1G76580, AT1G76590, AT1G76610, AT1G76630, AT1G76670, AT1G76840,
AT1G76870, AT1G76880, AT1G76910, AT1G76920, AT1G76954, AT1G77200, AT1G77260, AT1G77280, AT1G77330, AT1G77340, AT1G77480, AT1G77500, AT1G77600, AT1G77680, AT1G77730, AT1G77765, AT1G77790, AT1G77830, AT1G77855, AT1G77880, AT1G77932, AT1G77940, AT1G78010, AT1G78040, AT1G78070,
AT1G78230, AT1G78260, AT1G78310, AT1G78530, AT1G78780, AT1G78810, AT1G78820, AT1G78850, AT1G78860, AT1G78990, AT1G79030, AT1G79170, AT1G79470, AT1G79600, AT1G79630, AT1G79740, AT1G80060, AT1G80120, AT1G80130, AT1G80133, AT1G80180, AT1G80230, AT1G80555, AT1G80580, AT1G80750,
AT1G80780, AT1G80850, AT1G80930, AT1G80960, AT2G01008, AT2G01020, AT2G01021, AT2G01034, AT2G01070, AT2G01220, AT2G01240, AT2G01480, AT2G01580, AT2G01610, AT2G01640, AT2G01680, AT2G01720, AT2G01970, AT2G01990, AT2G02061, AT2G02330, AT2G02680, AT2G03000, AT2G03100, AT2G03230,
AT2G03250, AT2G03320, AT2G03990, AT2G04080, AT2G04090, AT2G04100, AT2G04150, AT2G04280, AT2G04360, AT2G04495, AT2G04510, AT2G04580, AT2G04680, AT2G04790, AT2G04795, AT2G04930, AT2G05260, AT2G05360, AT2G05500, AT2G05580, AT2G05645, AT2G05715, AT2G05753, AT2G05770, AT2G05790,
AT2G05810, AT2G05812, AT2G05995, AT2G06025, AT2G06045, AT2G06420, AT2G06555, AT2G06910, AT2G07215, AT2G07310, AT2G07360, AT2G07420, AT2G07540, AT2G07711, AT2G07716, AT2G07811, AT2G07835, AT2G09187, AT2G09388, AT2G09800, AT2G09838, AT2G09850, AT2G10250, AT2G10253, AT2G10602,
AT2G10611, AT2G10614, AT2G10630, AT2G11460, AT2G11462, AT2G11510, AT2G11830, AT2G11950, AT2G12000, AT2G12385, AT2G12400, AT2G12460, AT2G12462, AT2G12630, AT2G12935, AT2G12960, AT2G13080, AT2G13110, AT2G13150, AT2G13170, AT2G13274, AT2G13300, AT2G13431, AT2G13440, AT2G13660,
AT2G13840, AT2G13960, AT2G14080, AT2G14220, AT2G14245, AT2G14255, AT2G14460, AT2G14730, AT2G14840, AT2G14846, AT2G14878, AT2G15017, AT2G15270, AT2G15300, AT2G15320, AT2G15325, AT2G15560, AT2G15640, AT2G15750, AT2G16010, AT2G16230, AT2G16360, AT2G16367, AT2G16595, AT2G16660,
AT2G16710, AT2G16760, AT2G16790, AT2G16810, AT2G16990, AT2G17280, AT2G17300, AT2G17680, AT2G17695, AT2G17860, AT2G17880, AT2G18010, AT2G18162, AT2G18190, AT2G18193, AT2G18480, AT2G18570, AT2G18670, AT2G18690, AT2G18890, AT2G19000, AT2G19360, AT2G19385, AT2G19460, AT2G19630,
AT2G19650, AT2G19660, AT2G19780, AT2G19806, AT2G19840, AT2G19850, AT2G19980, AT2G20010, AT2G20060, AT2G20100, AT2G20110, AT2G20210, AT2G20495, AT2G20590, AT2G20720, AT2G20724, AT2G20740, AT2G20835, AT2G20950, AT2G21080, AT2G21130, AT2G21180, AT2G21230, AT2G21235, AT2G21290,
AT2G21385, AT2G21420, AT2G21480, AT2G21830, AT2G21840, AT2G21920, AT2G21990, AT2G22088, AT2G22122, AT2G22340, AT2G22590, AT2G22730, AT2G22802, AT2G22820, AT2G22821, AT2G22890, AT2G22900, AT2G22905, AT2G23100, AT2G23118, AT2G23120, AT2G23390, AT2G23540, AT2G23690, AT2G23840,
AT2G23900, AT2G24255, AT2G24310, AT2G24420, AT2G24545, AT2G24560, AT2G24615, AT2G24650, AT2G25010, AT2G25120, AT2G25130, AT2G25185, AT2G25200, AT2G25280, AT2G25320, AT2G25330, AT2G25409, AT2G25430, AT2G25482, AT2G25510, AT2G25650, AT2G25697, AT2G25760, AT2G25800, AT2G25830,
AT2G25910, AT2G25950, AT2G25964, AT2G26240, AT2G26511, AT2G26690, AT2G26692, AT2G26695, AT2G26720, AT2G26730, AT2G26800, AT2G26920, AT2G27130, AT2G27229, AT2G27240, AT2G27310, AT2G27430, AT2G27480, AT2G27500, AT2G27580, AT2G27630, AT2G27660, AT2G27700, AT2G27790, AT2G27830,
AT2G27935, AT2G28080, AT2G28120, AT2G28150, AT2G28270, AT2G28480, AT2G28510, AT2G28590, AT2G28690, AT2G28720, AT2G28780, AT2G28810, AT2G28920, AT2G29210, AT2G29260, AT2G29300, AT2G29620, AT2G29660, AT2G29970, AT2G30020, AT2G30032, AT2G30230, AT2G30300, AT2G30780, AT2G30930,
AT2G31005, AT2G31018, AT2G31345, AT2G31390, AT2G31460, AT2G31600, AT2G31850, AT2G31940, AT2G31990, AT2G32160, AT2G32220, AT2G32380, AT2G32430, AT2G32490, AT2G32520, AT2G32580, AT2G32710, AT2G33090, AT2G33320, AT2G33410, AT2G33520, AT2G33550, AT2G33630, AT2G33690, AT2G33705,
AT2G33760, AT2G33793, AT2G33847, AT2G34020, AT2G34140, AT2G34240, AT2G34360, AT2G34370, AT2G34380, AT2G34540, AT2G34590, AT2G34810, AT2G34910, AT2G34970, AT2G34990, AT2G35070, AT2G35090, AT2G35155, AT2G35200, AT2G35345, AT2G35460, AT2G35470, AT2G35540, AT2G35570, AT2G35580,
AT2G35590, AT2G35760, AT2G35840, AT2G35945, AT2G35970, AT2G36030, AT2G36090, AT2G36130, AT2G36200, AT2G36220, AT2G36320, AT2G36470, AT2G36570, AT2G36571, AT2G36690, AT2G36695, AT2G36815, AT2G36895, AT2G36970, AT2G37035, AT2G37200, AT2G37240, AT2G37310, AT2G37370, AT2G37530,
AT2G37580, AT2G37650, AT2G37810, AT2G37950, AT2G37960, AT2G37980, AT2G38000, AT2G38030, AT2G38152, AT2G38260, AT2G38480, AT2G38550, AT2G38590, AT2G38695, AT2G38730, AT2G38780, AT2G38870, AT2G38920, AT2G39000, AT2G39100, AT2G39210, AT2G39240, AT2G39415, AT2G39500, AT2G39540,
AT2G39650, AT2G39710, AT2G39795, AT2G39805, AT2G39980, AT2G40050, AT2G40116, AT2G40130, AT2G40200, AT2G40230, AT2G40233, AT2G40250, AT2G40360, AT2G40400, AT2G40460, AT2G40760, AT2G40780, AT2G40910, AT2G40990, AT2G41050, AT2G41090, AT2G41130, AT2G41178, AT2G41231, AT2G41440,
AT2G41550, AT2G41610, AT2G41770, AT2G41870, AT2G41890, AT2G41930, AT2G42150, AT2G42220, AT2G42230, AT2G42270, AT2G42310, AT2G42320, AT2G42360, AT2G42425, AT2G42450, AT2G42490, AT2G42520, AT2G42550, AT2G42900, AT2G42920, AT2G42955, AT2G42990, AT2G43140, AT2G43141, AT2G43150,
AT2G43235, AT2G43420, AT2G43440, AT2G43445, AT2G43465, AT2G43480, AT2G43580, AT2G43590, AT2G43620, AT2G43700, AT2G43720, AT2G43795, AT2G43800, AT2G43850, AT2G44175, AT2G44290, AT2G44360, AT2G44400, AT2G44630, AT2G44660, AT2G44800, AT2G44830, AT2G44940, AT2G45040, AT2G45180,
AT2G45290, AT2G45460, AT2G45500, AT2G45590, AT2G45600, AT2G45610, AT2G45710, AT2G45720, AT2G45730, AT2G45810, AT2G45820, AT2G45870, AT2G45910, AT2G46160, AT2G46170, AT2G46300, AT2G46520, AT2G46535, AT2G46550, AT2G46630, AT2G46730, AT2G46915, AT2G46940, AT2G47120, AT2G47340,
AT2G47370, AT2G47560, AT2G47640, AT2G47680, AT2G47890, AT2G47960, AT2G47970, AT2G48020, AT2G48030, AT2G48090, AT3G01085, AT3G01210, AT3G01400, AT3G01430, AT3G01450, AT3G01472, AT3G01490, AT3G01516, AT3G01570, AT3G01630, AT3G01690, AT3G01850, AT3G01880, AT3G01930, AT3G01950,
AT3G02060, AT3G02065, AT3G02220, AT3G02242, AT3G02250, AT3G02290, AT3G02610, AT3G02620, AT3G02740, AT3G02750, AT3G02900, AT3G02930, AT3G03070, AT3G03280, AT3G03320, AT3G03410, AT3G03440, AT3G03580, AT3G03670, AT3G03726, AT3G03776, AT3G03852, AT3G03870, AT3G03890, AT3G03990,
AT3G04010, AT3G04040, AT3G04050, AT3G04160, AT3G04500, AT3G04525, AT3G04590, AT3G04660, AT3G04854, AT3G04890, AT3G04900, AT3G04970, AT3G05000, AT3G05100, AT3G05130, AT3G05155, AT3G05470, AT3G05510, AT3G05610, AT3G05640, AT3G05905, AT3G05940, AT3G05980, AT3G05990, AT3G06070,
AT3G06125, AT3G06130, AT3G06160, AT3G06170, AT3G06240, AT3G06310, AT3G06410, AT3G06433, AT3G06570, AT3G06620, AT3G06640, AT3G06750, AT3G06770, AT3G06778, AT3G06840, AT3G06880, AT3G06890, AT3G07010, AT3G07090, AT3G07120, AT3G07150, AT3G07210, AT3G07250, AT3G07310, AT3G07320,
AT3G07350, AT3G07565, AT3G07760, AT3G07860, AT3G07870, AT3G07910, AT3G08640, AT3G08680, AT3G08840, AT3G08920, AT3G08960, AT3G09000, AT3G09010, AT3G09030, AT3G09032, AT3G09040, AT3G09060, AT3G09085, AT3G09140, AT3G09160, AT3G09310, AT3G09385, AT3G09405, AT3G09440, AT3G09505,
AT3G09540, AT3G09580, AT3G09630, AT3G09670, AT3G09750, AT3G09850, AT3G09870, AT3G09915, AT3G09980, AT3G10080, AT3G10114, AT3G10116, AT3G10330, AT3G10439, AT3G10440, AT3G10470, AT3G10510, AT3G10610, AT3G10760, AT3G10810, AT3G10840, AT3G10915, AT3G11100, AT3G11150, AT3G11210,
AT3G11280, AT3G11405, AT3G11530, AT3G11590, AT3G11591, AT3G11620, AT3G11760, AT3G11773, AT3G11890, AT3G11960, AT3G12000, AT3G12345, AT3G12440, AT3G12470, AT3G12587, AT3G12880, AT3G12900, AT3G12950, AT3G12970, AT3G13010, AT3G13040, AT3G13140, AT3G13175, AT3G13224, AT3G13227,
AT3G13350, AT3G13370, AT3G13410, AT3G13440, AT3G13480, AT3G13500, AT3G13510, AT3G13580, AT3G13672, AT3G13686, AT3G13700, AT3G13820, AT3G13845, AT3G13950, AT3G14060, AT3G14067, AT3G14120, AT3G14170, AT3G14205, AT3G14220, AT3G14240, AT3G14395, AT3G14430, AT3G14431, AT3G14517,
AT3G14560, AT3G14800, AT3G14820, AT3G14830, AT3G14870, AT3G14890, AT3G15010, AT3G15040, AT3G15110, AT3G15180, AT3G15200, AT3G15240, AT3G15280, AT3G15357, AT3G15470, AT3G15480, AT3G15520, AT3G15548, AT3G15585, AT3G15640, AT3G15680, AT3G15710, AT3G16330, AT3G16370, AT3G16510,
AT3G16580, AT3G16710, AT3G16780, AT3G16800, AT3G16850, AT3G17080, AT3G17110, AT3G17130, AT3G17140, AT3G17430, AT3G17580, AT3G17640, AT3G17675, AT3G17712, AT3G17720, AT3G17850, AT3G17920, AT3G18145, AT3G18235, AT3G18250, AT3G18282, AT3G18310, AT3G18350, AT3G18360, AT3G18535,
AT3G18777, AT3G18880, AT3G18930, AT3G18950, AT3G19020, AT3G19035, AT3G19080, AT3G19120, AT3G19200, AT3G19320, AT3G19340, AT3G19460, AT3G19500, AT3G19520, AT3G19550, AT3G19560, AT3G19660, AT3G19680, AT3G19690, AT3G19910, AT3G19920, AT3G19990, AT3G20150, AT3G20260, AT3G20390,
AT3G20430, AT3G20541, AT3G20720, AT3G20790, AT3G20820, AT3G20978, AT3G20980, AT3G21290, AT3G21295, AT3G21320, AT3G21338, AT3G21360, AT3G21900, AT3G21933, AT3G22070, AT3G22121, AT3G22142, AT3G22410, AT3G22415, AT3G22436, AT3G22510, AT3G22560, AT3G22800, AT3G22810, AT3G22850,
AT3G22920, AT3G22961, AT3G22968, AT3G22970, AT3G23020, AT3G23040, AT3G23170, AT3G23245, AT3G23420, AT3G23450, AT3G23660, AT3G23740, AT3G23770, AT3G24190, AT3G24240, AT3G24480, AT3G24518, AT3G24530, AT3G24710, AT3G24780, AT3G24840, AT3G24850, AT3G24860, AT3G25030, AT3G25060,
AT3G25080, AT3G25130, AT3G25210, AT3G25260, AT3G25573, AT3G25577, AT3G25600, AT3G25640, AT3G25670, AT3G25700, AT3G25716, AT3G25720, AT3G25725, AT3G25790, AT3G25805, AT3G25870, AT3G25950, AT3G25960, AT3G26130, AT3G26470, AT3G26510, AT3G26540, AT3G26580, AT3G26590, AT3G26612,
AT3G26700, AT3G26742, AT3G26770, AT3G26782, AT3G26800, AT3G26930, AT3G26950, AT3G27025, AT3G27110, AT3G27230, AT3G27330, AT3G27360, AT3G27410, AT3G27770, AT3G27809, AT3G27865, AT3G27870, AT3G27968, AT3G28155, AT3G28160, AT3G28193, AT3G28220, AT3G28223, AT3G28270, AT3G28310,
AT3G28321, AT3G28330, AT3G28350, AT3G28590, AT3G28695, AT3G28820, AT3G28830, AT3G28915, AT3G28980, AT3G29033, AT3G29070, AT3G29075, AT3G29156, AT3G29375, AT3G29430, AT3G29510, AT3G29570, AT3G29644, AT3G29660, AT3G29680, AT3G29773, AT3G29774, AT3G29776, AT3G29805, AT3G30147,
AT3G30250, AT3G30460, AT3G30582, AT3G30740, AT3G30835, AT3G30839, AT3G30841, AT3G30843, AT3G31051, AT3G31425, AT3G31909, AT3G31910, AT3G31935, AT3G32387, AT3G32465, AT3G32896, AT3G33004, AT3G33157, AT3G33225, AT3G33530, AT3G33575, AT3G41761, AT3G41979, AT3G42150, AT3G42180,
AT3G42380, AT3G42680, AT3G42800, AT3G42810, AT3G42950, AT3G43180, AT3G43220, AT3G43230, AT3G43250, AT3G43270, AT3G43315, AT3G43444, AT3G43580, AT3G43690, AT3G43825, AT3G44140, AT3G44325, AT3G44425, AT3G44430, AT3G44630, AT3G44705, AT3G44710, AT3G44798, AT3G44820, AT3G44840,
AT3G44950, AT3G44970, AT3G45230, AT3G45245, AT3G45256, AT3G45390, AT3G45443, AT3G45770, AT3G45810, AT3G45910, AT3G45965, AT3G46260, AT3G46350, AT3G46360, AT3G46375, AT3G46430, AT3G46570, AT3G46650, AT3G46810, AT3G46850, AT3G46960, AT3G47200, AT3G47370, AT3G47400, AT3G47580,
AT3G47980, AT3G48030, AT3G48070, AT3G48120, AT3G48195, AT3G48208, AT3G48240, AT3G48440, AT3G48450, AT3G48460, AT3G48510, AT3G48550, AT3G48600, AT3G48860, AT3G48950, AT3G49040, AT3G49140, AT3G49200, AT3G49220, AT3G49230, AT3G49300, AT3G49410, AT3G49420, AT3G49440, AT3G49640,
AT3G49645, AT3G49820, AT3G49900, AT3G49925, AT3G49950, AT3G49980, AT3G50210, AT3G50280, AT3G50340, AT3G50380, AT3G50610, AT3G50620, AT3G50650, AT3G50682, AT3G50685, AT3G50860, AT3G50925, AT3G50940, AT3G51130, AT3G51180, AT3G51190, AT3G51238, AT3G51360, AT3G51370, AT3G51500,
AT3G51660, AT3G51750, AT3G51890, AT3G51930, AT3G51950, AT3G51990, AT3G52030, AT3G52240, AT3G52320, AT3G52470, AT3G52605, AT3G52630, AT3G52740, AT3G52800, AT3G52830, AT3G52860, AT3G52870, AT3G52955, AT3G53140, AT3G53600, AT3G53668, AT3G53730, AT3G53820, AT3G53930, AT3G53965,
AT3G53990, AT3G54366, AT3G54390, AT3G54400, AT3G54450, AT3G54460, AT3G54510, AT3G54802, AT3G54940, AT3G55290, AT3G55350, AT3G55430, AT3G55470, AT3G55550, AT3G55573, AT3G55690, AT3G55700, AT3G55720, AT3G55735, AT3G55760, AT3G55810, AT3G55840, AT3G55940, AT3G56370, AT3G56390,
AT3G56460, AT3G56600, AT3G56770, AT3G56780, AT3G56810, AT3G57120, AT3G57157, AT3G57340, AT3G57400, AT3G57420, AT3G57450, AT3G57470, AT3G57500, AT3G57540, AT3G57580, AT3G57750, AT3G57780, AT3G57830, AT3G57890, AT3G58000, AT3G58090, AT3G58180, AT3G58270, AT3G58330, AT3G58420,
AT3G58440, AT3G58630, AT3G58795, AT3G58820, AT3G59052, AT3G59110, AT3G59250, AT3G59580, AT3G59590, AT3G59710, AT3G59880, AT3G59940, AT3G60060, AT3G60110, AT3G60200, AT3G60270, AT3G60286, AT3G60300, AT3G60318, AT3G60328, AT3G60380, AT3G60410, AT3G60420, AT3G60680, AT3G60730,
AT3G60897, AT3G60930, AT3G60935, AT3G60965, AT3G60966, AT3G60972, AT3G60980, AT3G61020, AT3G61200, AT3G61260, AT3G61410, AT3G61420, AT3G61540, AT3G61720, AT3G61826, AT3G61829, AT3G61950, AT3G61960, AT3G61980, AT3G62000, AT3G62070, AT3G62200, AT3G62260, AT3G62310, AT3G62529,
AT3G62560, AT3G62570, AT3G62590, AT3G62620, AT3G62725, AT3G62810, AT3G62820, AT3G62840, AT3G62988, AT3G63095, AT3G63340, AT3G63540, AT4G00030, AT4G00238, AT4G00300, AT4G00390, AT4G00467, AT4G00530, AT4G00590, AT4G00870, AT4G01000, AT4G01130, AT4G01140, AT4G01200, AT4G01240,
AT4G01270, AT4G01280, AT4G01400, AT4G01490, AT4G01505, AT4G01530, AT4G01640, AT4G01870, AT4G01985, AT4G02090, AT4G02325, AT4G02340, AT4G02360, AT4G02410, AT4G02420, AT4G02540, AT4G02655, AT4G02660, AT4G02940, AT4G03010, AT4G03115, AT4G03260, AT4G03420, AT4G03600, AT4G03816,
AT4G03823, AT4G03824, AT4G03830, AT4G03890, AT4G03965, AT4G04120, AT4G04221, AT4G04270, AT4G04340, AT4G04420, AT4G04480, AT4G04601, AT4G04692, AT4G04990, AT4G05030, AT4G05070, AT4G05071, AT4G05150, AT4G05497, AT4G05523, AT4G05556, AT4G06477, AT4G06526, AT4G06534, AT4G06547,
AT4G06550, AT4G06556, AT4G06594, AT4G06637, AT4G06700, AT4G07370, AT4G07460, AT4G07516, AT4G07520, AT4G07713, AT4G07915, AT4G07931, AT4G07970, AT4G08093, AT4G08145, AT4G08210, AT4G08240, AT4G08330, AT4G08455, AT4G08800, AT4G08867, AT4G08868, AT4G08949, AT4G09340, AT4G09520,
AT4G09530, AT4G09560, AT4G09580, AT4G09587, AT4G09890, AT4G10030, AT4G10130, AT4G10160, AT4G10230, AT4G10270, AT4G10490, AT4G10520, AT4G10540, AT4G10550, AT4G10600, AT4G10650, AT4G10690, AT4G10695, AT4G10700, AT4G10720, AT4G10750, AT4G10820, AT4G11040, AT4G11200, AT4G11270,
AT4G11290, AT4G11300, AT4G11310, AT4G11400, AT4G11410, AT4G11570, AT4G11745, AT4G11790, AT4G11845, AT4G11870, AT4G11876, AT4G12000, AT4G12005, AT4G12050, AT4G12065, AT4G12240, AT4G12290, AT4G12360, AT4G12410, AT4G12650, AT4G12750, AT4G13070, AT4G13110, AT4G13120, AT4G13220,
AT4G13266, AT4G13400, AT4G13440, AT4G13490, AT4G13550, AT4G13840, AT4G13990, AT4G13996, AT4G14000, AT4G14090, AT4G14100, AT4G14200, AT4G14280, AT4G14300, AT4G14380, AT4G14500, AT4G14620, AT4G14622, AT4G14740, AT4G14819, AT4G14905, AT4G14930, AT4G14970, AT4G15060, AT4G15120,
AT4G15450, AT4G15475, AT4G15520, AT4G15620, AT4G15650, AT4G15700, AT4G15740, AT4G15765, AT4G15960, AT4G15980, AT4G16040, AT4G16060, AT4G16105, AT4G16140, AT4G16150, AT4G16190, AT4G16450, AT4G16460, AT4G16490, AT4G16500, AT4G16550, AT4G16563, AT4G16630, AT4G16670, AT4G16680,
AT4G16748, AT4G16750, AT4G16790, AT4G16855, AT4G16935, AT4G17100, AT4G17260, AT4G17310, AT4G17440, AT4G17453, AT4G17470, AT4G17560, AT4G17700, AT4G17800, AT4G17840, AT4G17975, AT4G17990, AT4G18000, AT4G18030, AT4G18070, AT4G18250, AT4G18300, AT4G18320, AT4G18340, AT4G18520
